Organism: Homo sapiens
Source: miEAA, NPInter mature

microRNAs (1):
- hsa-miR-106a-3p

microRNA set: AC093734.14
